Organism: Homo sapiens
Source: Enrichr library DisGeNET
Set type: genes associated with a disease
Resource: https://www.disgenet.org

Genes (15):
BDNF, ESR1, GABRD, HP1BP3, HTR1A, IL10, MTHFR, NPPA, NR3C1, OPRM1, OXT, OXTR, PER2, SLC6A4, TTC9B

Gene list: Depression, Postpartum
